Gene list: MP_ENLARGED_LYMPHATIC_VESSEL
Species: Mus musculus
Database: MSigDB 2026.2.Mm, Mammalian Phenotype Ontology
Description: increased size of the lymphatic vessels which form a network that carries lymph around the body
Exact source: MP:0010200

Members (22):
- 4933434E20Rik
- Antxr2 (anthrax toxin receptor 2)
- B9d2 (B9 protein domain 2)
- Casz1 (castor zinc finger 1)
- Elk3 (ETS transcription factor ELK3)
- Foxc2 (forkhead box C2)
- Gdf2 (growth differentiation factor 2)
- Heg1 (heart development protein with EGF-like domains 1)
- Kdr (kinase insert domain protein receptor)
- Lpar4 (lysophosphatidic acid receptor 4)
- Lyve1 (lymphatic vessel endothelial hyaluronan receptor 1)
- Nrp2 (neuropilin 2)
- Pdpn (podoplanin)
- Ptger4 (prostaglandin E receptor 4 (subtype EP4))
- Pth1r (parathyroid hormone 1 receptor)
- Ptpn14 (protein tyrosine phosphatase, non-receptor type 14)
- Setd5 (SET domain containing 5)
- Syk (spleen tyrosine kinase)
- Tbx1 (T-box 1)
- Tie1 (tyrosine kinase with immunoglobulin-like and EGF-like domains 1)
- Tmem204 (transmembrane protein 204)
- Ube3b (ubiquitin protein ligase E3B)
